Organism: Homo sapiens
Source: miEAA, miRWalk GO mature

microRNAs (66):
hsa-miR-17-5p, hsa-miR-30a-3p, hsa-miR-132-3p, hsa-miR-27a-3p, hsa-miR-130b-3p, hsa-miR-133b, hsa-miR-145-5p, hsa-miR-92a-3p, hsa-miR-33a-5p, hsa-miR-451a, hsa-miR-223-3p, hsa-miR-217-5p, hsa-miR-340-5p, hsa-let-7b-5p, hsa-miR-23b-3p, hsa-miR-26a-5p, hsa-miR-155-5p, hsa-miR-423-5p, hsa-miR-196a-5p, hsa-miR-125a-5p, hsa-miR-148a-3p, hsa-miR-193b-3p, hsa-miR-542-3p, hsa-miR-96-5p, hsa-miR-877-5p,
hsa-miR-215-5p, hsa-miR-409-3p, hsa-miR-32-5p, hsa-miR-98-5p, hsa-miR-103a-3p, hsa-miR-484, hsa-miR-16-5p, hsa-miR-152-3p, hsa-let-7a-5p, hsa-miR-192-5p, hsa-miR-133a-3p, hsa-miR-940, hsa-miR-542-5p, hsa-miR-625-5p, hsa-let-7d-5p, hsa-miR-146a-5p, hsa-miR-301b-3p, hsa-miR-128-3p, hsa-miR-222-3p, hsa-miR-488-5p, hsa-miR-335-5p, hsa-miR-21-5p, hsa-miR-1-3p, hsa-miR-769-5p, hsa-miR-320a-3p,
hsa-miR-181a-5p, hsa-miR-744-5p, hsa-miR-20a-5p, hsa-miR-375-3p, hsa-miR-7-5p, hsa-miR-185-5p, hsa-miR-34a-5p, hsa-miR-18a-5p, hsa-miR-186-5p, hsa-miR-126-3p, hsa-miR-100-5p, hsa-miR-124-3p, hsa-miR-30a-5p, hsa-miR-19a-3p, hsa-miR-151a-3p, hsa-miR-15b-5p

microRNA set: GO0042327 positive regulation of phosphorylation
